# calcitonin receptor binding

Organism: Danio rerio
Source: Gene Ontology annotations
Aspect: molecular function
Evidence codes: IBA biological aspect of ancestor

Binding to a calcitonin receptor.

Genes annotated directly (1):
- calca (calcitonin related polypeptide alpha): enables, IBA

Identifier: GO:0031716
Parent terms: is a G protein-coupled receptor binding
